classic galactosemia
Rattus norvegicus, Rat Genome Database disease ontology annotations

A galactosemia that has material basis in homozygous or compound heterozygous mutation in the GALT gene on chromosome 9p13.3.

Identifier: DOID:0111459
Synonyms: classic galactosemias; GALAC1; galactose 1 phosphate uridyltransferase deficiency; galactose 1 phosphate uridyl transferase deficiency disease; galactose 1 phosphate uridylyltransferase deficiency; galactosemia I
Parent terms: is a autosomal recessive disease; is a galactosemia
Evidence codes: IMP mutant phenotype; ISO sequence orthology

Genes annotated directly (2):
- Galt<em3Mcwi>: IMP PMID:31845342 | treatment, IMP PMID:41239942
- Galt (galactose-1-phosphate uridylyltransferase): IMP PMID:31845342; ISO from OMIM; ISO from ClinVar PMID:10070616 | treatment, IMP PMID:41239942
